Organism: Drosophila melanogaster
Source: FlyEnrichr library GO Biological Process GeneRIF Predicted zscore
Set type: genes predicted for the term from their co-expression with genes already linked to it

Genes (11):
- YL-1 (YL-1)
- drk (downstream of receptor kinase)
- Psn (Presenilin)
- CycY (Cyclin Y)
- Akap200 (A kinase anchor protein 200)
- Su(var)205 (Suppressor of variegation 205)
- chic (chickadee)
- Pp1-87B (Protein phosphatase 1 at 87B)
- Pabp2 (Pabp2)
- wls (wntless)
- Bub3 (Bub3)

Set: protein farnesylation (GO:0018343)
